Set: PMC11063913__F1
Species: Homo sapiens
Database: Harmonizome dataset PFOCR Pathway Figure Associations 2024
Description: Regulatory mechanisms of cytokines in male sex determination in mice (Pathway Figure Optical Character Recognition, )
Study: PMC11063913
Link: https://pfocr.wikipathways.org/figures/PMC11063913__F1.html
Set type: pathway
Association: protein-pathway associations extracted from figures in published literature
Measurement: association by literature curation

Genes (10):
- AMH (anti-Mullerian hormone)
- DMRT1 (doublesex and mab-3 related transcription factor 1)
- FGF9 (fibroblast growth factor 9)
- GATA4 (GATA binding protein 4)
- PTGDS (prostaglandin D2 synthase)
- SF1 (splicing factor 1)
- SOX8 (SRY-box transcription factor 8)
- SOX9 (SRY-box transcription factor 9)
- SRY (sex determining region Y)
- WT1 (WT1 transcription factor)
